# absent otic vesicle

Organism: Xenopus laevis
Source: Xenbase phenotype annotations

Absence of otic vesicle.

Genes whose perturbation gives this phenotype (2):
- hmga2.L (high mobility group AT-hook 2 L homeolog): morpholino injection PMID:26806704
- hmga2.S (high mobility group AT-hook 2 S homeolog): morpholino injection PMID:26806704

Identifier: XPO:0103306
Synonyms: missing otic vesicle
